# negative regulation of RNA splicing (GO:0033119)

Organism: Homo sapiens
Source: miEAA, GO Annotations indirect mature

microRNAs (308):
hsa-miR-6499-3p, hsa-miR-4477b, hsa-miR-548n, hsa-miR-6837-3p, hsa-miR-4740-3p, hsa-miR-6884-5p, hsa-miR-3184-5p, hsa-miR-1827, hsa-miR-548ap-5p, hsa-miR-616-5p, hsa-miR-181b-5p, hsa-miR-6733-5p, hsa-miR-548t-5p, hsa-miR-223-3p, hsa-miR-604, hsa-miR-4467, hsa-miR-548ah-3p, hsa-miR-6893-5p, hsa-miR-551b-5p, hsa-miR-7160-5p, hsa-miR-197-3p, hsa-miR-140-3p, hsa-miR-6798-5p, hsa-miR-548aw, hsa-miR-374a-5p,
hsa-miR-4440, hsa-miR-519d-3p, hsa-miR-3188, hsa-miR-5093, hsa-miR-656-3p, hsa-miR-99a-5p, hsa-miR-8066, hsa-miR-519e-5p, hsa-miR-4786-3p, hsa-miR-4732-3p, hsa-let-7a-5p, hsa-miR-3929, hsa-miR-548q, hsa-miR-4775, hsa-miR-629-3p, hsa-miR-6734-3p, hsa-miR-329-3p, hsa-miR-423-5p, hsa-miR-6806-3p, hsa-miR-215-5p, hsa-miR-4670-3p, hsa-miR-548x-3p, hsa-miR-362-3p, hsa-miR-548f-5p, hsa-miR-3681-3p,
hsa-miR-214-5p, hsa-miR-4487, hsa-miR-6075, hsa-miR-4533, hsa-miR-8060, hsa-miR-7844-5p, hsa-miR-548as-5p, hsa-miR-3202, hsa-miR-4682, hsa-miR-615-3p, hsa-miR-548ak, hsa-miR-3714, hsa-miR-6076, hsa-miR-548j-5p, hsa-miR-4736, hsa-miR-1199-3p, hsa-miR-6876-5p, hsa-miR-127-5p, hsa-miR-5194, hsa-miR-558, hsa-miR-576-5p, hsa-miR-657, hsa-miR-548x-5p, hsa-miR-4421, hsa-miR-6808-5p,
hsa-miR-6509-5p, hsa-miR-1304-5p, hsa-miR-548c-5p, hsa-miR-4424, hsa-miR-559, hsa-miR-222-3p, hsa-miR-4722-5p, hsa-miR-3163, hsa-miR-6885-3p, hsa-miR-513a-5p, hsa-miR-196a-3p, hsa-miR-654-3p, hsa-miR-187-5p, hsa-miR-125b-5p, hsa-miR-596, hsa-miR-1292-3p, hsa-miR-219b-3p, hsa-miR-4712-3p, hsa-miR-338-5p, hsa-miR-1205, hsa-miR-548aq-3p, hsa-miR-5089-3p, hsa-miR-1229-3p, hsa-miR-19a-3p, hsa-miR-194-5p,
hsa-miR-4268, hsa-miR-1323, hsa-miR-3649, hsa-miR-181a-5p, hsa-miR-4735-5p, hsa-miR-3529-5p, hsa-miR-4480, hsa-miR-3919, hsa-miR-3660, hsa-miR-3123, hsa-miR-5582-5p, hsa-miR-873-5p, hsa-miR-221-3p, hsa-miR-4650-3p, hsa-miR-450a-1-3p, hsa-miR-548a-5p, hsa-miR-30a-5p, hsa-miR-4728-3p, hsa-miR-671-5p, hsa-miR-379-5p, hsa-miR-324-3p, hsa-miR-188-3p, hsa-miR-3160-3p, hsa-miR-550b-2-5p, hsa-miR-210-3p,
hsa-miR-27a-3p, hsa-miR-20b-5p, hsa-miR-1914-3p, hsa-miR-92b-3p, hsa-miR-5588-3p, hsa-miR-125a-5p, hsa-miR-6508-5p, hsa-miR-4433a-5p, hsa-miR-4262, hsa-miR-7108-3p, hsa-miR-4428, hsa-miR-4536-5p, hsa-miR-548ag, hsa-miR-92a-3p, hsa-miR-4518, hsa-miR-203a-5p, hsa-miR-4478, hsa-miR-940, hsa-miR-6772-3p, hsa-miR-766-3p, hsa-miR-1-3p, hsa-miR-548bb-5p, hsa-miR-106b-5p, hsa-miR-29b-2-5p, hsa-miR-144-3p,
hsa-miR-548j-3p, hsa-miR-6516-5p, hsa-miR-3975, hsa-miR-8077, hsa-miR-16-5p, hsa-miR-5186, hsa-miR-216a-3p, hsa-miR-1252-3p, hsa-miR-6745, hsa-miR-4651, hsa-miR-8067, hsa-miR-7856-5p, hsa-miR-4448, hsa-miR-335-3p, hsa-miR-6880-5p, hsa-miR-6835-3p, hsa-miR-605-3p, hsa-miR-4707-3p, hsa-miR-133b, hsa-miR-520a-5p, hsa-miR-4293, hsa-miR-511-5p, hsa-miR-4672, hsa-miR-659-5p, hsa-miR-4768-3p,
hsa-miR-4496, hsa-miR-6740-3p, hsa-miR-651-3p, hsa-miR-6768-5p, hsa-miR-363-5p, hsa-miR-548ad-5p, hsa-miR-95-5p, hsa-miR-548o-5p, hsa-miR-933, hsa-miR-6754-3p, hsa-miR-3689d, hsa-miR-205-3p, hsa-miR-589-3p, hsa-miR-6738-5p, hsa-miR-548aq-5p, hsa-miR-802, hsa-miR-302f, hsa-miR-515-5p, hsa-miR-548v, hsa-miR-608, hsa-miR-6715b-3p, hsa-miR-4457, hsa-miR-1266-5p, hsa-miR-891b, hsa-miR-4476,
hsa-miR-548ae-3p, hsa-miR-3648, hsa-miR-548ae-5p, hsa-miR-6869-3p, hsa-miR-17-5p, hsa-miR-371b-5p, hsa-miR-2467-5p, hsa-miR-373-5p, hsa-miR-548am-3p, hsa-miR-548ay-5p, hsa-miR-647, hsa-miR-708-3p, hsa-miR-548i, hsa-miR-548o-3p, hsa-miR-622, hsa-miR-3127-3p, hsa-miR-3691-3p, hsa-let-7c-5p, hsa-miR-181d-5p, hsa-miR-580-3p, hsa-miR-378a-3p, hsa-miR-4796-3p, hsa-miR-329-5p, hsa-miR-548b-5p, hsa-miR-6743-3p,
hsa-miR-4526, hsa-miR-4649-3p, hsa-miR-548at-5p, hsa-miR-6765-5p, hsa-miR-377-3p, hsa-miR-3941, hsa-miR-548ab, hsa-miR-218-5p, hsa-miR-506-3p, hsa-miR-15b-5p, hsa-miR-19b-3p, hsa-miR-670-5p, hsa-miR-6756-3p, hsa-miR-1908-3p, hsa-miR-3928-5p, hsa-miR-624-3p, hsa-miR-6739-5p, hsa-miR-3910, hsa-miR-93-5p, hsa-miR-548ar-5p, hsa-miR-6830-5p, hsa-miR-548au-5p, hsa-miR-4528, hsa-miR-607, hsa-miR-3190-3p,
hsa-miR-548aj-3p, hsa-miR-155-5p, hsa-miR-21-5p, hsa-miR-6854-5p, hsa-miR-7847-3p, hsa-miR-3153, hsa-miR-4645-3p, hsa-miR-4668-5p, hsa-miR-192-5p, hsa-miR-20a-5p, hsa-miR-484, hsa-miR-4263, hsa-miR-4319, hsa-miR-27b-3p, hsa-miR-6734-5p, hsa-miR-548d-5p, hsa-miR-485-5p, hsa-miR-124-3p, hsa-miR-548aj-5p, hsa-miR-128-3p, hsa-miR-6125, hsa-miR-548am-5p, hsa-miR-548g-5p, hsa-miR-377-5p, hsa-miR-15b-3p,
hsa-miR-6134, hsa-miR-26a-5p, hsa-miR-548y, hsa-miR-139-5p, hsa-miR-4451, hsa-miR-3934-3p, hsa-miR-548w, hsa-miR-6797-3p, hsa-miR-8485, hsa-miR-548az-5p, hsa-miR-548h-5p, hsa-miR-5699-3p, hsa-miR-603, hsa-miR-1468-3p, hsa-miR-412-3p, hsa-miR-6851-5p, hsa-miR-7154-5p, hsa-miR-1286, hsa-miR-30c-5p, hsa-miR-6832-5p, hsa-miR-17-3p, hsa-miR-186-5p, hsa-miR-525-5p, hsa-miR-340-5p, hsa-miR-3925-3p,
hsa-miR-6086, hsa-miR-3613-3p, hsa-miR-7156-3p, hsa-miR-181c-5p, hsa-miR-6782-5p, hsa-miR-590-3p, hsa-miR-455-3p, hsa-miR-6762-3p
